# NONHSAG034911

Organism: Homo sapiens
Source: miEAA, NPInter precursor

microRNAs (2):
hsa-mir-148a, hsa-mir-148b
